ribbon synapse (GO:0097470)
Mus musculus, miEAA, GO Annotations indirect mature

microRNAs (68):
mmu-miR-466m-3p, mmu-miR-664-3p, mmu-miR-10a-5p, mmu-miR-133a-3p, mmu-miR-5119, mmu-miR-297c-5p, mmu-miR-384-3p, mmu-miR-466d-3p, mmu-miR-329-3p, mmu-miR-301b-3p, mmu-miR-495-3p, mmu-miR-504-5p, mmu-let-7b-5p, mmu-miR-324-3p, mmu-miR-466l-5p, mmu-miR-292a-5p, mmu-miR-181a-5p, mmu-miR-129-5p, mmu-miR-466o-3p, mmu-miR-5113, mmu-miR-335-3p, mmu-miR-297a-5p, mmu-miR-19a-3p, mmu-miR-466k, mmu-miR-466e-3p,
mmu-miR-297b-3p, mmu-miR-758-3p, mmu-miR-1b-5p, mmu-miR-362-3p, mmu-miR-466d-5p, mmu-miR-218-5p, mmu-miR-101b-3p, mmu-miR-425-5p, mmu-miR-466i-3p, mmu-miR-101a-3p, mmu-miR-342-3p, mmu-miR-467g, mmu-miR-377-3p, mmu-miR-361-5p, mmu-miR-1942, mmu-miR-181b-5p, mmu-miR-466b-3p, mmu-miR-181c-5p, mmu-miR-10b-5p, mmu-miR-9-5p, mmu-miR-7b-5p, mmu-miR-466i-5p, mmu-miR-30e-5p, mmu-miR-5101, mmu-miR-290a-5p,
mmu-miR-1955-5p, mmu-miR-297b-5p, mmu-miR-15a-5p, mmu-miR-19b-3p, mmu-miR-339-5p, mmu-miR-182-5p, mmu-miR-24-3p, mmu-miR-466a-3p, mmu-miR-3090-3p, mmu-miR-149-5p, mmu-miR-181d-5p, mmu-miR-466h-3p, mmu-miR-1192, mmu-miR-466c-3p, mmu-miR-144-3p, mmu-miR-466p-3p, mmu-miR-466f-3p, mmu-miR-466n-5p
